a6b1 and a6b4 Integrin signaling
Homo sapiens, Harmonizome dataset PID Pathways

Link: http://public.ndexbio.org/#/network/73d1a893-6186-11e5-8ac5-06603eb7f303
Set type: pathway
Association: protein-pathway associations from curated pathways
Measurement: association by literature curation

Genes (44):
AKT1 CASP7 CD9 CDH1 COL17A1 EGF EGFR ERBB2 ERBB3 GRB2 HRAS IL1A ITGA6 ITGB1 ITGB4 LAMA1 LAMA2 LAMA3 LAMA4 LAMA5 LAMB1 LAMB2 LAMB3 LAMC1 LAMC2
LAMC3 MET MST1 MST1R PIK3CA PIK3R1 PMP22 PRKCA RPS6KB1 RXRA RXRG SFN SHC1 YWHAB YWHAE YWHAG YWHAH YWHAQ YWHAZ
